Set: GOBP_CATECHOL_CONTAINING_COMPOUND_CATABOLIC_PROCESS
Species: Homo sapiens
Database: MSigDB 2026.2.Hs, GO biological process
Description: catechol-containing compound catabolic process
Exact source: GO:0019614

Members (8):
- ALDH2 (aldehyde dehydrogenase 2 family member)
- COMT (catechol-O-methyltransferase)
- DBH (dopamine beta-hydroxylase)
- MAOA (monoamine oxidase A)
- MAOB (monoamine oxidase B)
- SULT1A1 (sulfotransferase family 1A member 1)
- SULT1A3 (sulfotransferase family 1A member 3)
- SULT1A4 (sulfotransferase family 1A member 4)
